GO0042053 regulation of dopamine metabolic process
Homo sapiens, miEAA, miRWalk GO mature

microRNAs (3):
hsa-miR-124-3p hsa-miR-335-5p hsa-miR-504-5p
